# CP-601932

Organism: Homo sapiens
Source: Probes & Drugs

Targets (4):
- CHRNA3 (cholinergic receptor nicotinic alpha 3 subunit): biochemical pActivity 7.68; cellular pActivity 7.13
- CHRNA4 (cholinergic receptor nicotinic alpha 4 subunit): biochemical pActivity 7.68; cellular pActivity 7.32
- CHRNB2 (cholinergic receptor nicotinic beta 2 subunit): biochemical pActivity 7.68; cellular pActivity 7.32
- CHRNB4 (cholinergic receptor nicotinic beta 4 subunit): biochemical pActivity 7.68; cellular pActivity 7.13
